Factor: Ldb1 (LIM domain binding 1)
Species: Mus musculus
Database: ChIP-Atlas target genes
Method: ChIP-seq peaks within 1 kb of the transcription start site, averaged over public experiments; at most 1,000 genes are listed

Genes ranked by mean peak score (1000):
Tmcc2, Sde2, Nfe2, Art4, Lyl1, Znfx1, Hhex, Tnfaip2, Pheta2, Epor, Trim10, Gypa, Pigq, Cpox, Sptb, Tal1, Nfe2l2, Depdc1b, Slfn14, Tmem86b, Rogdi, Rom1, Spta1, Ifrd2, Isca1,
Zfp385a, Vamp8, Rac2, Ppox, Rbp2, Ccrl2, Pkd2l2, Il1rl1, Cep70, Snca, Pycr2, Steap3, Kcne3, Zfp64, 6030468B19Rik, Ubash3b, Lpin2, Nutf2, Tmod3, Mgat4b, Rab3il1, Havcr2, Gid8, Acp5, Rabgef1,
Wnk4, Slc30a10, Lingo2, Clcn3, Ctse, Mylk3, Ugt1a6b, Tmx1, Kel, Frrs1, Cep55, Hmbs, Lgals12, Trim56, Apeh, Ankrd10, Hemgn, Ptdss2, 4930503B20Rik, Iba57, Mfsd2b, Ugt1a6a, Klf1, Slc40a1, Flt3l,
Nxpe4, St7, Dnajb2, Rusf1, Gp1ba, Ank1, Stom, Fth1, Pigv, Aqp8, Ldb1, Gng13, Smim3, Cbfa2t3, Ube2l6, Macir, Lmo2, Atp6v0a1, Tbcel, Tspan32, Uros, Tcp11l2, Add2, Zfp1, Psme3,
Cmip, Urod, Lbr, Artn, Cmas, Alpk3, Slc6a9, Ptpre, Zbtb7a, Tfr2, Erln, Gnas, Pop5, Oasl1, Mllt3, Arrb1, Tef, Asic4, Slc29a1, Clta, Rgs18, Ap2a1, Epb42, Grap2, Dcaf11,
Icam4, Ublcp1, Ssbp3, B9d2, Crlf3, Sik3, Pafah1b2, Fam217a, Slc16a10, Pofut1, Plagl2, S1pr1, Itga2b, Rasal1, Parl, Lgmn, Asb6, Spns2, Tnfrsf14, Gadl1, Asmt, Gsk3a, Blvrb, Uba7, Cdan1,
Mcph1, Dgkz, Il9r, Trappc9, Hectd1, Myt1, Ell3, Vars1, D17H6S56E-5, Itgb2, Sack1d, Spi1, Sult1d1, Sybu, Slc34a3, Usp6nl, Cntn4, Commd1, Calr, Abcb6, Zbtb12, Bcl2l13, Slc26a11, Sgsh, Sspn,
Map2k2, Zrsr2-ps1, Mtf1, Lmbr1, Pkhd1l1, Zfp451, Rlf, Metap2, Rph3al, Tspo2, P2rx4, Slc4a1, Nyx, Mrpl15, Plvap, Sowaha, Slc16a13, Csf2rb, Lpar5, Shld1, Treml2, Ca1, Ptgdr2, Cep57, Lrrc39,
Neurl3, Cd200r4, Snx10, Apba2, Cryba4, Pth2, Kdm3a, Adgrg1, Ikbkg, Plekhm1, Pi16, Tmprss9, Slc38a5, Stat5b, Specc1, Pgk1, Herc1, Mvb12b, Fads3, Mcpt2, Slc30a2, Gga1, Rabep2, Cd200r3, Vps37b,
Abcg4, Ahcyl2, Daam1, Umodl1, Dstn, Mybl2, Add1, Mettl23, Itgb7, Pank4, Tmem259, Sec14l1, Prxl2a, Tprg1l, Unc13d, Dync2i2, Usp18, Fam76a, Mbnl2, Pdia2, Cep295, Gal3st2c, Mtfr1, Ppp1r13b, Emc9,
Spata25, Mbnl1, Cpne7, Cfap91, Ccdc97, Prkab1, Kctd16, Rapgef1, C3ar1, Faah, Syt16, Ermap, Tbl3, Usp20, BC005624, Gpr146, Nt5c3, Kcnk10, Pbx2, Tedc2, Mpp2, Slc14a2, Cdk19, Spon2, Tbccd1,
Dnajb11, Arhgdig, Psg16, Ptms, Calm1, Atp2b4, Cdhr1, Ndst2, Tmem120b, A930018P22Rik, Elf1, Dnajc16, Gpsm1, Kif3c, Tlnrd1, Ces2g, Ahctf1, Jaml, Herpud2, Shq1, Pcyt1b, Pax6, Acbd7, Klhdc8b, Ccdc71,
Spcs1, Glt8d1, Taok3, Trmt61a, Tbc1d24, Eno1, Pdk1, Irs3, Vrk1, Nin, Gm10509, Zfp386, Slc17a4, Glo1, Clgn, Cnga4, Cacng2, Tut4, Shroom3, Sema4d, Snx21, Clip4, Btbd19, Tmem258, Fen1,
Npas4, Gypc, Rnasel, Hnrnpf, Agrn, Arhgdib, Rcn1, Ankfy1, Rcan1, Abcc6, Zfp472, Uqcrq, Golga7b, Utp6, Evi5, Polr3g, Gm7244, Tmem9b, Scaf8, Hlcs, Ano3, Taf1c, Uncx, Pkd1, Chn1,
Zfyve27, Spink4, Fxn, Or10j3b, Degs1, Glra1, Gp5, Gfi1b, Usp15, Serinc2, Ptgr2, Zfp317, Dlgap3, Cab39l, Rec8, Ypel3, Tspan14, Mcpt9, Srcap, Trpm4, Celsr3, Tssc4, Kmt5a, Fam8a1, Hadh,
H2ac19, Cuedc1, Cs, Klhl24, P2ry14, Msx2, Ehbp1l1, Wbp4, Atosa, Arhgef25, Abi2, Gng7, Rcor1, Vstm2l, Schip1, Kctd7, Clec4e, Dhdh, Rufy3, Fadd, Ybx3, Sgk1, Cfap20, Prr13, Msi1,
Sox6, Scnn1a, Impdh2, Tsn, Triqk, Iqsec3, Chd9, 1700012B09Rik, Smim14, Snap25, Fbl, Slc25a21, Atg4d, Rab37, Btg2, Nqo2, Zbtb5, Slc41a3, Slc14a1, Lck, Odad4, Il4, Furin, C2cd4a, Eci3,
Taco1, Xkr7, Nlrp6, Arap2, Cd55, Slc12a4, Atp5mc1, Dele1, Ndfip1, Ggnbp1, Bak1, Bsdc1, Nr6a1, Slc7a5, H2ac18, Tlcd4, Mt1, Dnaja3, Shkbp1, Ark2n, Zfp790, Hint1, Tmc6, Chga, Galnt15,
Syt14, Rell1, Pskh1, Zfp595, Actl9, Glcci1, Anxa5, 1810062G17Rik, Zfp219, Natd1, D030056L22Rik, Inhca, Rtbdn, Inf2, Zzz3, Rpain, Trpt1, Nudt22, Or6k2, Emx2, Cda, AI467606, Ccdc63, Fam149a, Mapk8ip2,
E2f8, Sec24a, Csf2rb2, Mmgt1, Naaladl1, Nipsnap2, Gprin1, Slc31a1, Fkbp15, Nek8, Wdfy1, Cacng3, Gtpbp1, Gm45871, Ccnd2, Med13l, Wnt2, Ankrd31, Soat2, Fam169a, Mcf2l, Slc9a1, Exoc7, Ppp1r15a, Morc2a,
Scamp4, Adat3, Gpatch1, Tmem190, Noc3l, Il11, Zbtb46, Fn3k, Emc7, Tirap, Dab2ip, Tvp23b, Smap1, Nol4, Rbms1, Gm1096, Me2, Gatad2b, Acsl6, Tmem95, Ak1, Efhd2, Tex22, Stt3a, Capn1,
Itprid2, Rnaseh2a, Lypd11, Abcg2, Atf1, Gata1, Zc3h4, Patl1, Cercam, Osbpl2, Pik3r1, Dnajb9, Runx1t1, Cyb5r4, Zcchc17, Snrnp40, Slc39a8, Reep5, Ap5s1, Ppm1k, Chgb, Siva1, Garin5a, Emc10, Prss23,
Otud6b, Pgls, Pet117, Kat14, Med6, Tespa1, Jazf1, Pmepa1, Aldh4a1, Ormdl3, Rnf128, Gfap, Smpd1, H2-DMa, Pafah2, Tulp3, Plin3, Zfand6, Slc1a1, Scaper, Ssrp1, P2rx3, Icam2, Prelid2, Pacsin3,
Rpl41, Zfand2a, Gsdma3, Pkd1l2, Zfp385b, Smim13, Tmem229b, Ifitm1, Psd3, Txndc11, Zfp207, Tubb4b, Prkg1, Lct, Klf11, Ripor1, Ankrd40, Pard6b, Rybp, Paqr7, Dars1, Ceacam3, Ticam1, Ehf, Gip,
Dpf3, Orai3, Zfp473, Vrk3, Abhd16a, Hrct1, Clec10a, Cish, Fcgr3, Togaram2, Ubqln4, Lamtor2, Erv3, Eef1a2, Slfn5, Brpf1, Syt4, Ing5, Dazap2, Prr15l, Nrxn1, Cox7a1, Optc, Cadm1, Slc31a2,
E4f1, Fgf1, Ppp1r10, Tmem74bos, Nppa, Hdlbp, Ndufa13, Tmem144, H4c17, Rarg, Smad5, Dusp23, Mrpl52, Abcd2, Dusp1, Lnx1, Plekho2, Krcc1, Slc25a1, Slc39a3, Slc39a13, Riok3, Pou2f1, Arf5, Mycbp2,
Ppme1, C2cd3, Septin8, Dpy19l3, Teddm2, Rbm25, Fbxo42, Tpd52l2, Tmed1, Septin4, Fkbp14, Dtymk, Acyp1, Arrb2, Ubap1, Calhm2, Fbll1, Scg3, Grsf1, Agfg1, Lrrc74a, Prdm10, Septin1, Pcbp1, Mat2b,
Mark2, Gja10, Tnfaip8, Eps8l1, Ctxn3, Vdac1, Dennd11, Sez6l2, Asphd1, Ntn3, Hnrnph1, Or5m3b, Wdsub1, Samsn1, Lcor, I830077J02Rik, Hddc3, Arid5a, Poc1b, Ero1a, Atxn2l, Kirrel2, Ubr2, Or4e2, Azin1,
Rtel1, Cpb2, Paqr6, Nod2, Laptm5, Neurod4, Pf4, Phyhd1, Tmem181a, Mdc1, Mcrs1, Epha5, Prkacb, Eva1c, Ago1, Cmtm6, Tmem250, Gucd1, Tmem183a, Pfkfb1, Yif1a, P2rx7, Clvs1, Gdpgp1, Disp2,
Kcnip1, Mta3, Nrp1, Scn3b, Cytip, Chrnb2, Blm, Plekhg3, Mmp27, Nmd3, Mgat4a, Kat6b, Dpysl2, Slain1, Scrt1, Pik3cd, P4htm, Nrm, Myo5a, Ipmk, Ptger4, Gnpda1, Ppfibp1, Hmga1b, Hmga1,
Acot11, Tlcd5, Nckap1, Tmem94, Plekha6, Ppif, Zfhx4, H4c14, Kmt5c, Cd38, Fbxo36, Gm29733, Egf, Kcnh4, Ctxn2, Rnf181, Cpa3, Lhx3, Jund, Kazald1, Htr5a, Ubr3, Kcnmb3, Zfp623, Sgms2,
Ppp1r8, Psmg2, Cep76, Slc35f4, S100a5, Txn1, E2f1, Hexim2, Fam181b, Scg2, Rad54l, Hspb9, Grn, Alk, Clca3a1, Sfxn3, Rhd, Pacsin2, Zfp54, Ccdc82, Tmem132b, Msn, Pcdh10, Eml3, Slc17a6,
Marchf4, Ebf1, Npdc1, Ninj1, S100a4, Rph3a, Hamp, Sbno2, Nr1d2, Isg20, Hpca, Septin2, Prox1, Mrpl1, Nos3, Nms, Hdac7, Adamdec1, Pfkm, Eef1akmt2, Mapre2, Ccdc92b, Tmem145, Otud5, Ctif,
Psme1, C1ql1, Tex44, Proser3, Nt5dc3, Hspb6, Adgrg5, Crocc, Tph2, Pacc1, Tfdp2, Capza2, Pkig, Hhatl, Pcnx4, Ntsr2, Lrit2, Mob4, Trim7, Cep120, Nt5dc2, Svop, Nhsl3, Camk2n1, Abhd4,
Ripor3, Grm2, Sema6c, Gnl3l, Bcl2l15, 1110002E22Rik, Krt86, Apobec3, Vgf, Lrp6, Neu1, Kcnip4, Cartpt, Xkr4, Ppm1b, Gabrd, Anapc15, Sytl2, Diaph2, Cd55b, Ppp2r5a, Kif23, Zfp512b, Pkm, Vwc2l,
Tcerg1, Crh, Fam185a, Ccdc146, Barhl1, Rgs13, Pkd1l3, Cplx2, Opa3, Cd248, Cacul1, Rufy2, Rnase11, Scarb1, Tpst2, Nedd4, Spata45, Pepf, Rbm39, Dnah9, Mslnl, Vsir, Trim67, Dph5, Dnajb12,
Rsrp1, Ccdc24, Plch2, Sptbn4, Trim12c, Icmt, Zfp946, Plppr2, Sfpq, Snx22, Popdc2, Camk2a, Slc5a10, Vip, Sst, Mrpl11, Rnf220, Gpr158, Sertad2, Trpc7, Mob3a, Izumo4, Pcbd1, Mov10, Ccdc170,
Ndrg3, Lrrfip2, Abhd15, Fetub, Ddx5, Ctdp1, Cep95, Top3b, Drd2, Cpne4, Shmt2, Lrrc24, Slc39a10, Scamp5, Grin1, Sp2, Setd6, Rab11fip1, Nrsn1, Slc12a5, Scrib, H4c18, Gramd1b, Gpam, Usp2,
Kcns3, Slc7a15, Zfp608, Mss51, Cntnap5b, Cep170, Tnr, Snrk, Rnf32, Evi5l, Rnf43, Pfdn1, Fcgr1, Slc26a7, Nt5c2, Cox20, Trpm3, Nkiras2, Hs3st2, Brd7, Zfp408, Zbtb39, Scgn, Spata31f1a, Ptprn,
Pde7b, Mri1, Hdac4, Hcn3, Prr14, Stmn3, Mapk11, Nxpe2, Bhlha15, Syt1, Tmem87b, Retreg1, Fbxo21, Tulp2, Mvb12a, Kcnb1, Tdrkh, Marchf6, Fstl5, Rpl26, Tmem167b, Plscr2, Cplx1, Arl6ip1, Slc18a2
